Organism: Homo sapiens
Source: DisGeNET, all sources
Class: Pathologic Function

Score 0.3 or more (3):
- BHMT (betaine--homocysteine S-methyltransferase)
- NOS3 (nitric oxide synthase 3)
- MTHFD1 (methylenetetrahydrofolate dehydrogenase, cyclohydrolase and formyltetrahydrofolate synthetase 1)

Score 0.1 to 0.3 (4):
CFH, CFI, CD46, HELLPAR

Score below 0.1, mostly text-mined (5):
F5 MTHFR AGT MT3 SLC19A1

Disease: Abruptio Placentae
UMLS: C0000832
